positive regulation of cell cycle G2/M phase transition
Candida albicans SC5314, Gene Ontology annotations

Any signaling pathway that activates or increases the activity of a cell cycle cyclin-dependent protein kinase to modulate the switch from G2 phase to M phase of the cell cycle.

Identifier: GO:1902751
Synonyms: up regulation of cell cycle G2/M phase transition; up-regulation of cell cycle G2/M phase transition; upregulation of cell cycle G2/M phase transition
Parent terms: is a positive regulation of cell cycle phase transition; is a regulation of cell cycle G2/M phase transition
Regulates: positively regulates cell cycle G2/M phase transition
Child terms with annotated genes: positive regulation of G2/M transition of mitotic cell cycle (12); positive regulation of G2/MI transition of meiotic cell cycle (1)
Aspect: biological process
Evidence codes: IEA electronic annotation

Genes annotated directly (1):
- MIH1 (putative tyrosine protein phosphatase): acts upstream of or within, IEA

Further genes annotated to more specific terms (11):
HOG1, CLB2, CAALFM_C703480WA, GIN4, CAALFM_C112430WA, KIN3, RIM15, DBF2, CDC5, IPL1, ZDS1
